progesterone secretion
Macaca mulatta, Gene Ontology annotations

The regulated release of progesterone, a steroid hormone, by the corpus luteum of the ovary and by the placenta.

Identifier: GO:0042701
Parent terms: is a cellular process involved in reproduction in multicellular organism; is a ovulation cycle process; is a steroid hormone secretion; part of luteinization
Aspect: biological process
Evidence codes: IEA electronic annotation

Genes annotated directly (1):
- INHBA (inhibin subunit beta A): involved in, IEA
